Organism: Canis lupus familiaris
Source: Gene Ontology annotations
Aspect: biological process
Evidence codes: IEA electronic annotation

Genes annotated directly (1):
- CTNNB1 (catenin beta 1): involved in, IEA

GO term: mesenchymal stem cell differentiation
The process in which a relatively unspecialized cell acquires specialized features of a mesenchymal stem cell. A mesenchymal stem cell is a cell that retains the ability to divide and proliferate throughout life to provide progenitor cells that can differentiate into specialized mesenchymal cells.
Identifier: GO:0072497
Parent terms: is a stem cell differentiation
